Cell type: Osteoblast, Fetal umbilical cord
Species: Homo sapiens
Database: CellMarker 2.0
Cell Ontology: CL:0000062
Papers: LncRNA ODIR1 inhibits osteogenic differentiation of hUC-MSCs through the FBXO25/H2BK120ub/H3K4me3/OSX axis. Cell death & disease 2019 (PMID 31827076)
Tissue: Fetal umbilical cord
Condition: normal

Marker genes (4):
- ALPP (alkaline phosphatase, placental): reported as ALP; experiment (PMID 31827076)
- BGLAP (bone gamma-carboxyglutamate protein): reported as OCN; experiment (PMID 31827076)
- Col1al: experiment (PMID 31827076)
- SPP1 (secreted phosphoprotein 1): reported as OPN; experiment (PMID 31827076)
